hyperplasia
Homo sapiens, Harmonizome dataset GeneRIF Biological Term Annotations

An abnormal increase in the number of cells in an organ or a tissue with consequent enlargement.. An abnormal increase in the number of (otherwise normal) cells in an organ or a tissue with consequent enlargement. (Experimental Factor Ontology, EFO_0000536)

Set type: biological term
Association: gene-biological term associations from literature-supported statements describing functions of genes
Measurement: association by literature curation

Genes (344):
A2M, ABCB1, ACE, ACHE, ADIPOQ, ADRA1A, ADRA2A, AEBP1, AGTR1, AIM2, ALB, AMACR, AMFR, ANGPT1, ANGPT2, ANXA1, ANXA2, APEX1, AQP3, AR, AREG, ARMC5, ATOH7, BAX, BCHE,
BCL2, BIRC5, BIRC7, BMPR2, BRAF, BRCA1, BRCA2, C1QA, C3, C4A, C4B, CALB2, CASC3, CASP10, CASR, CAV1, CCL2, CCN1, CCN5, CCND1, CCNE1, CD24, CD34, CD40LG, CD44,
CD82, CDH1, CDK4, CDKN1A, CDKN1B, CDKN2A, CDKN2B, CHGA, CHIT1, CHRM3, CLDN1, CLDN4, COL18A1, CREB1, CRP, CTCF, CTLA4, CTNNA1, CTNNB1, CXCL13, CXCL8, CXCR4, CYLD, CYP11A1, CYP11B1,
CYP11B2, CYP17A1, CYP19A1, CYP1A1, CYP1A2, CYP1B1, CYP21A1P, CYP21A2, CYP3A4, DPYD, DSG1, DSG2, DUSP1, EDN1, EDNRA, EFNB2, EGF, EGFR, EPO, EPOR, ERBB2, ERG, ESR1, ESR2, EZH2,
F2R, FABP5, FAM20A, FAP, FAS, FASLG, FGF17, FGF2, FGF23, FGF7, FGF9, FGFR2, FGFR4, FHIT, FHL5, FN1, FOXA2, FOXC2, FOXO1, FOXO3, FPR2, GAB2, GCG, GJA1, GLUL,
GNAS, GNRHR, GPC3, GPX1, GSTM1, GSTT1, H19, HBEGF, HGF, HIF1A, HK2, HLA-B, HLA-G, HMOX1, HSD3B1, HSPA4, HTR4, IGF1, IGF2, IGF2BP3, IGFBP3, IL13, IL15, IL17A, IL22RA1,
IL24, IL25, IL4, IL9, INHBA, INSL3, IRS1, IRS2, IRS4, ITGA2, ITGAV, ITGB1, ITGB3, JAK2, JUN, JUP, KCNA3, KCNJ5, KDR, KIT, KITLG, KLF6, KLK15, KLK2, KLK3,
KLK7, KRAS, KRT19, KRT5, KRT7, KRT75, LAMC2, LCN2, LEP, LEPR, LGALS3BP, LGI1, LHCGR, LIMS1, LTBP1, MAPK8, MAPKAPK3, MARCKS, MCL1, MDM2, MDM4, MEN1, MIR145, MITF, MKI67,
MLH1, MME, MMP1, MMP12, MMP2, MMP9, MSH2, MT1A, MT2A, MT3, MTDH, MUC1, MUC5AC, MUC5B, MYC, NAA11, NACC1, NCOR1, NFE2L2, NFKB1, NKX2-1, NOD2, NOS2, NOS3, NOTCH1,
NR3C1, NR4A3, NRCAM, NTF4, NTRK2, NUDC, OCLN, OGG1, OVGP1, OXTR, P2RX7, P2RY2, PAPPA, PAX2, PAX8, PCA3, PDE11A, PDX1, PGR, PIK3CA, PIM1, PLA2G2A, PLAU, PLAUR, PMS2,
POMC, POR, POU5F1, PPARG, PRF1, PRKCA, PROM1, PTEN, PTGIR, PTGS1, PTGS2, PTH, PTK2, PTTG1IP, RARB, RARG, RASSF1, RELA, RET, RHOD, RLN1, RLN2, RXRA, RXRG, S100A9,
SAA1, SCG5, SCGB1A1, SCN9A, SDHB, SELE, SERPINB3, SERPINB5, SGTA, SHBG, SIM2, SLC16A1, SLC16A4, SLC2A1, SLC5A5, SLC7A5, SMO, SOD1, SOX10, SPINT2, SPP1, SRD5A1, SRD5A2, STAR, STK11,
STS, TERT, TFF1, TFF2, TFF3, TFR2, TFRC, TGFA, TGFB1, TGFB2, TGFBR2, TGM4, THBS1, TMPRSS2, TNF, TNFAIP3, TNFRSF10D, TNFRSF13B, TNFSF10, TNFSF13B, TNXB, TP53, TP63, TP73, TPMT,
TTF1, TUBA1B, TUBB3, TUBG1, TYMS, TYRO3, UMPS, USP5, VAT1, VCAN, VCL, VDR, VEGFA, VEGFC, VGF, VHL, WNT7B, WWOX, XIAP
